Organism: Homo sapiens
Source: Gene Ontology annotations
Aspect: biological process
Evidence codes: IEA electronic annotation; IMP mutant phenotype; ISS sequence or structural similarity

Genes annotated directly (4):
- OSR1 (odd-skipped related transcription factor 1): involved in, ISS; IEA
- OSR2 (odd-skipped related transciption factor 2): involved in, ISS
- SLC2A10 (solute carrier family 2 member 10): acts upstream of or within, IMP PMID:18565096
- WNT9A (Wnt family member 9A): involved in, ISS

Further genes annotated to more specific terms (6):
- HOXD11 (homeobox D11)
- NOG (noggin)
- CTNNB1 (catenin beta 1)
- COL2A1 (collagen type II alpha 1 chain)
- HOXC11 (homeobox C11)
- HOXA11 (homeobox A11)

GO term: embryonic skeletal joint development
The process, occurring during the embryonic phase, whose specific outcome is the progression of the skeletal joints over time, from formation to mature structure.
Identifier: GO:0072498
Parent terms: is a embryonic skeletal system development
Child terms with annotated genes: embryonic skeletal joint morphogenesis (8)
